Organism: Gallus gallus
Source: miEAA, GO Annotations indirect mature

microRNAs (1):
gga-miR-124a-3p

microRNA set: cell adhesion mediated by integrin (GO:0033627)
